Organism: Mus musculus
Source: miEAA, miRWalk GO mature

microRNAs (14):
- mmu-let-7b-5p
- mmu-miR-106a-5p
- mmu-miR-106b-5p
- mmu-miR-122-5p
- mmu-miR-124-3p
- mmu-miR-15a-5p
- mmu-miR-17-5p
- mmu-miR-20a-5p
- mmu-miR-297a-5p
- mmu-mir-29a
- mmu-miR-340-5p
- mmu-miR-375-3p
- mmu-miR-425-5p
- mmu-miR-93-5p

microRNA set: GO0060396 growth hormone receptor signaling pathway
